Organism: Homo sapiens
Source: Harmonizome dataset PFOCR Pathway Figure Associations 2023
Set type: pathway

Genes (7):
- CELSR2 (cadherin EGF LAG seven-pass G-type receptor 2)
- COMMD7 (COMM domain containing 7)
- FAM120C (family with sequence similarity 120 member C)
- GARS1 (glycyl-tRNA synthetase 1)
- HEMGN (hemogen)
- RELA (RELA proto-oncogene, NF-kB subunit)
- TNFAIP2 (TNF alpha induced protein 2)

Gene list: PMC2593438__F7
AKT reduces the growth-inhibitory function of TGFB1 (Pathway Figure Optical Character Recognition, )
Study: PMC2593438
Link: https://pfocr.wikipathways.org/figures/PMC2593438__F7.html
